# positive regulation of phosphatidylinositol biosynthetic process (GO:0010513)

Organism: Drosophila melanogaster
Source: FlyEnrichr library GO Biological Process GeneRIF Predicted zscore
Set type: genes predicted for the term from their co-expression with genes already linked to it

Genes (30):
babo CG3632 Chc crc CrebB Csk Dark DCP2 DIP2 Exo84 Fak Graf Hem Kdm2 kug l(2)gd1 mib1 Mkk4 mle mop Nipped-A par-1 puc Sara SCAR
sd Src42A Stat92E Uvrag Vps16A
